SLCO1B1 (Homo sapiens): relations recorded in curated interaction databases

SLCO1B1 interacts with ATP5F1A (HPRD) [PMID 11410595]; ATP5F1B (HPRD) [PMID 11410595]; DNAAF5 (BioGRID) [PMID 33961781]; DYM (IntAct/BioGRID) [PMID 28514442]; METTL15 (BioGRID) [PMID 33961781]; MPC2 (BioGRID) [PMID 33961781]; MZT2B (IntAct/BioGRID) [PMID 28514442, 33961781]; ORMDL2 (IntAct/BioGRID) [PMID 28514442, 33961781]; RAB5IF (IntAct/BioGRID) [PMID 28514442]; SLCO1B3 (BioGRID) [PMID 33961781]; SYNGR2 (IntAct/BioGRID) [PMID 28514442, 33961781]; TUBB3 (IntAct/BioGRID) [PMID 28514442]; UFSP2 (BioGRID) [PMID 33961781]; USO1 (IntAct/BioGRID) [PMID 28514442, 33961781]; VAMP3 (IntAct/BioGRID) [PMID 28514442, 33961781]; WAPL (IntAct/BioGRID) [PMID 28514442, 33961781].